Organism: Homo sapiens
Source: Harmonizome dataset GO Biological Process Annotations
Set type: biological process
Association: gene-biological process associations from curated gene annotations
Measurement: association by literature curation

Genes (23):
AP1G1, ARRB2, CADM1, CD226, CRTAM, HLA-E, IL12A, IL12B, IL21, LAG3, LAMP1, LILRB1, MICA, NCR1, NCR3, NECTIN2, PIK3R6, PVR, SERPINB4, SERPINB9, SH2D1A, STAT5A, STAT5B

Gene list: regulation of natural killer cell mediated cytotoxicity
Any process that modulates the frequency, rate, or extent of natural killer cell mediated cytotoxicity. (Gene Ontology, GO_0042269)
Link: http://amigo.geneontology.org/amigo/term/GO:0042269
